Organism: Homo sapiens
Source: Harmonizome dataset GeneRIF Biological Term Annotations
Set type: biological term
Association: gene-biological term associations from literature-supported statements describing functions of genes
Measurement: association by literature curation

Genes (9):
- CHGA (chromogranin A)
- CIB1 (calcium and integrin binding 1)
- ELP1 (elongator acetyltransferase complex subunit 1)
- MAPK8 (mitogen-activated protein kinase 8)
- RGS6 (regulator of G protein signaling 6)
- RND1 (Rho family GTPase 1)
- STMN1 (stathmin 1)
- STMN2 (stathmin 2)
- STMN3 (stathmin 3)

Gene list: scg10
